Organism: Homo sapiens
Source: miEAA, GO Annotations indirect mature

microRNAs (1):
- hsa-miR-26b-5p

microRNA set: heterotrimeric G-protein binding (GO:0032795)
